cranial nerve disease
Rattus norvegicus, Alliance of Genome Resources disease annotations

A neuropathy that is located in one of the twelve cranial nerves.

Identifier: DOID:5656
Synonyms: cranial nerve diseases; cranial nerve disorder; cranial nerve disorders; Cranial Neuropathies; Cranial Neuropathy; disorder of cranial nerve
Parent terms: is a neuropathy
Child terms with annotated genes: Vagus nerve disease (2); vestibulocochlear nerve disease (19); ocular motility disease (74); facial nerve disease (31); optic nerve disease (194); glossopharyngeal nerve disease (23); olfactory nerve disease (1); trigeminal nerve disease (7); third cranial nerve disease (1); Cranial Nerve Neoplasms (2)
Further genes annotated only to more specific terms: 306
Evidence codes: IEP expression pattern

Associated genes (2):
- Cx3cl1 (C-X3-C motif chemokine ligand 1): marker, IEP PMID:15153618
- Bmp4 (bone morphogenetic protein 4): marker, IEP PMID:16420416
